Organism: Nakaseomyces glabratus CBS 138
Source: Gene Ontology annotations
Aspect: molecular function
Evidence codes: IEA electronic annotation

Genes annotated directly (1):
- MKK1: enables, IEA

GO term: MAP kinase kinase activity
Catalysis of the concomitant phosphorylation of threonine (T) and tyrosine (Y) residues in a T-X-Y motif in the activation loop of a MAP kinase (MAPK) substrate.
Identifier: GO:0004708
Synonyms: ERK activator kinase activity; MAPK activator activity; MAPKK activity
Parent terms: is a protein serine/threonine/tyrosine kinase activity
